Organism: Rattus norvegicus
Source: Gene Ontology annotations
Aspect: biological process
Evidence codes: IEA electronic annotation; ISO sequence orthology; NAS non-traceable author statement

Genes annotated directly (5):
- Tbx6 (T-box transcription factor 6): involved in, IEA
- Bmp4 (bone morphogenetic protein 4): involved in, NAS PMID:12552124; ISO
- Nog (noggin): involved in, ISO
- Ext1 (exostosin glycosyltransferase 1): acts upstream of or within, ISO | acts upstream of or within positive effect, ISO
- Zic3 (Zic family zinc finger 3): involved in, ISO

Genes annotated directly: acts upstream of or within, ISO (21):
- Ets2 (ETS proto-oncogene 2, transcription factor)
- Foxf1 (forkhead box F1)
- Gdf1 (growth differentiation factor 1)
- Gdf3 (growth differentiation factor 3)
- Snai1 (snail family transcriptional repressor 1)
- Ctdnep1 (CTD nuclear envelope phosphatase 1)
- Lhx2 (LIM homeobox 2)
- Irx3 (iroquois homeobox 3)
- Ovol1 (ovo like transcriptional repressor 1)
- Wnt3a (Wnt family member 3A)
- Vegfa (vascular endothelial growth factor A)
- Tbxt (T-box transcription factor T)
- Acvr2a (activin A receptor type 2A)
- Ppp2ca (protein phosphatase 2 catalytic subunit alpha)
- Pou4f1 (POU class 4 homeobox 1)
- Palb2 (partner and localizer of BRCA2)
- Tbx1 (T-box transcription factor 1)
- Acvr2b (activin A receptor type 2B)
- Epb41l5 (erythrocyte membrane protein band 4.1 like 5)
- Acvr1 (activin A receptor type 1)
- Smad4 (SMAD family member 4)

Further genes annotated to more specific terms (86):
- Prkar1a (protein kinase cAMP-dependent type I regulatory subunit alpha)
- Itgb4 (integrin subunit beta 4)
- Shh (sonic hedgehog signaling molecule)
- Zfp36l1 (zinc finger protein 36, C3H type-like 1)
- Itga2 (integrin subunit alpha 2)
- Axin1 (axin 1)
- Srf (serum response factor)
- Itga3 (integrin subunit alpha 3)
- Foxh1 (forkhead box H1)
- Setd2 (SET domain containing 2, histone lysine methyltransferase)
- Lef1 (lymphoid enhancer binding factor 1)
- Tcf15 (transcription factor 15)
- Kdm6a (lysine demethylase 6A)
- Prkaca (protein kinase cAMP-activated catalytic subunit alpha)
- Wnt11 (Wnt family member 11)
- Mesp1
- Foxc2 (forkhead box C2)
- Htt (huntingtin)
- Smad2 (SMAD family member 2)
- Txnrd1 (thioredoxin reductase 1)
- Cited2 (Cbp/p300 interacting transactivator with ED-rich tail 2)
- Fgf8 (fibroblast growth factor 8)
- Macf1 (microtubule-actin crosslinking factor 1)
- Eya1 (EYA transcriptional coactivator and phosphatase 1)
- Nr4a3 (nuclear receptor subfamily 4, group A, member 3)
- Scx (scleraxis bHLH transcription factor)
- Inhba (inhibin subunit beta A)
- Etv2 (ETS variant transcription factor 2)
- Itgb1 (integrin subunit beta 1)
- Osr1 (odd-skipped related transcription factor 1)
- Armc5 (armadillo repeat containing 5)
- Smad1 (SMAD family member 1)
- Foxc1 (forkhead box C1)
- Nf2 (NF2, moesin-ezrin-radixin like (MERLIN) tumor suppressor)
- Six2 (SIX homeobox 2)
- Eomes (eomesodermin)
- Dkk1 (dickkopf WNT signaling pathway inhibitor 1)
- Itgb3 (integrin subunit beta 3)
- Apela (apelin receptor early endogenous ligand)
- Pou5f1 (POU class 5 homeobox 1)
- Bmpr2 (bone morphogenetic protein receptor type 2)
- Nup133 (nucleoporin 133)
- Smad3 (SMAD family member 3)
- Chrd (chordin)
- Tp63 (tumor protein p63)
- Pofut2 (protein O-fucosyltransferase 2)
- Exoc4 (exocyst complex component 4)
- Tead2 (TEA domain transcription factor 2)
- Hmga2 (high mobility group AT-hook 2)
- Hand1 (heart and neural crest derivatives expressed 1)
- Nodal (nodal growth differentiation factor)
- Ext2 (exostosin glycosyltransferase 2)
- Twsg1 (twisted gastrulation BMP signaling modulator 1)
- Tcf7l1 (transcription factor 7 like 1)
- Zic2 (Zic family zinc finger 2)
- Tbx3 (T-box transcription factor 3)
- Bmp7 (bone morphogenetic protein 7)
- Wnt3 (Wnt family member 3)
- Yap1 (Yes1 associated transcriptional regulator)
- Dll3 (delta like canonical Notch ligand 3)
- Kdm6b (lysine demethylase 6B)
- Hoxa11 (homeobox A11)
- Fgfr2 (fibroblast growth factor receptor 2)
- Gpi (glucose-6-phosphate isomerase)
- Fgfr1 (Fibroblast growth factor receptor 1)
- Tal1 (TAL bHLH transcription factor 1, erythroid differentiation factor)
- Msgn1 (mesogenin 1)
- Pax2 (paired box 2)
- Ahdc1 (AT hook, DNA binding motif, containing 1)
- Itga8 (integrin subunit alpha 8)
- Nanog (Nanog homeobox)
- Ecsit (ECSIT signaling integrator)
- Smo (smoothened, frizzled class receptor)
- Nckap1 (NCK-associated protein 1)
- Rpl38 (ribosomal protein L38)
- Mir145 (microRNA 145)
- Bmpr1a (bone morphogenetic protein receptor type 1A)
- Taf10 (TATA-box binding protein associated factor 10)
- Tlx2 (T-cell leukemia homeobox 2)
- Tead1 (TEA domain transcription factor 1)
- Poglut1 (protein O-glucosyltransferase 1)
- Epha2 (Eph receptor A2)
- Wls (Wnt ligand secretion mediator)
- Hnf1a (HNF1 homeobox A)
- Wnt5a (Wnt family member 5A)
- Crb2 (crumbs cell polarity complex component 2)

GO term: mesoderm development
The process whose specific outcome is the progression of the mesoderm over time, from its formation to the mature structure. The mesoderm is the middle germ layer that develops into muscle, bone, cartilage, blood and connective tissue.
Identifier: GO:0007498
Parent terms: is a tissue development; is a animal gross anatomical part developmental process
Child terms with annotated genes: ectoderm and mesoderm interaction (1); digestive tract mesoderm development (1); axial mesoderm development (11); mesoderm morphogenesis (77); paraxial mesoderm development (24); lateral mesoderm development (12); mesendoderm development (4); intermediate mesoderm development (2)
